Organism: Homo sapiens
Source: miEAA, miRTarBase mature

microRNAs (26):
hsa-miR-1247-3p, hsa-miR-1295b-5p, hsa-miR-1324, hsa-miR-1538, hsa-miR-1912-3p, hsa-miR-3202, hsa-miR-335-5p, hsa-miR-4477a, hsa-miR-4745-3p, hsa-miR-4747-3p, hsa-miR-4747-5p, hsa-miR-5008-5p, hsa-miR-5196-5p, hsa-miR-548ac, hsa-miR-548ae-3p, hsa-miR-548ah-3p, hsa-miR-548aj-3p, hsa-miR-548am-3p, hsa-miR-548aq-3p, hsa-miR-548bb-3p, hsa-miR-548d-3p, hsa-miR-548h-3p, hsa-miR-548j-3p, hsa-miR-548x-3p, hsa-miR-548z,
hsa-miR-5582-3p

microRNA set: LLGL2
